microRNA set: GO0000084 s phase of mitotic cell cycle
Species: Homo sapiens
Database: miEAA, miRWalk GO mature

microRNAs (188):
hsa-let-7a-5p, hsa-let-7b, hsa-let-7b-5p, hsa-let-7c-5p, hsa-let-7e-5p, hsa-let-7f-5p, hsa-let-7i-5p, hsa-miR-1-3p, hsa-miR-100-5p, hsa-miR-101-3p, hsa-miR-103a-3p, hsa-miR-106a-5p, hsa-miR-106b-5p, hsa-miR-107, hsa-miR-10a-5p, hsa-miR-10b-5p, hsa-miR-1180-3p, hsa-miR-122-5p, hsa-miR-1226-3p, hsa-miR-1229-3p, hsa-miR-1236-3p, hsa-miR-124-3p, hsa-miR-125a-5p, hsa-miR-125b-5p, hsa-miR-1260b,
hsa-miR-128-3p, hsa-miR-1287-5p, hsa-miR-1296-5p, hsa-miR-1301-3p, hsa-miR-1303, hsa-miR-130b-3p, hsa-miR-130b-5p, hsa-miR-132-3p, hsa-miR-138-5p, hsa-miR-142-3p, hsa-miR-145-5p, hsa-miR-146a-5p, hsa-miR-146b-5p, hsa-miR-148a-3p, hsa-miR-148b-5p, hsa-miR-149-5p, hsa-miR-151a-3p, hsa-miR-151a-5p, hsa-miR-155-5p, hsa-miR-15a-5p, hsa-miR-15b-5p, hsa-miR-16-1-3p, hsa-miR-16-5p, hsa-miR-17-5p, hsa-miR-181a-5p,
hsa-miR-181b-5p, hsa-miR-182-5p, hsa-miR-183-5p, hsa-miR-185-3p, hsa-miR-185-5p, hsa-miR-186-5p, hsa-miR-18a-3p, hsa-miR-18a-5p, hsa-miR-190a-5p, hsa-miR-191-5p, hsa-miR-1914-5p, hsa-miR-192-5p, hsa-miR-193b-3p, hsa-miR-195-5p, hsa-miR-196a-5p, hsa-miR-197-3p, hsa-miR-199a-5p, hsa-miR-19a-3p, hsa-miR-19b-1-5p, hsa-miR-19b-3p, hsa-miR-200a-3p, hsa-miR-208a-3p, hsa-miR-208b-3p, hsa-miR-20a-5p, hsa-miR-20b-5p,
hsa-miR-21-5p, hsa-miR-212-3p, hsa-miR-214-3p, hsa-miR-215-5p, hsa-miR-217-5p, hsa-miR-218-5p, hsa-miR-219a-5p, hsa-miR-221-3p, hsa-miR-222-3p, hsa-miR-23a-3p, hsa-miR-23b-3p, hsa-miR-24-3p, hsa-miR-25-3p, hsa-miR-26a-5p, hsa-miR-26b-5p, hsa-miR-27a-3p, hsa-miR-27b-3p, hsa-miR-28-5p, hsa-miR-296-3p, hsa-miR-296-5p, hsa-miR-298, hsa-miR-299-5p, hsa-miR-29a-3p, hsa-miR-29c-3p, hsa-miR-302a-3p,
hsa-miR-302c-3p, hsa-miR-302d-3p, hsa-miR-30a-5p, hsa-miR-30b-5p, hsa-miR-30c-5p, hsa-miR-30d-5p, hsa-miR-30e-5p, hsa-miR-31-3p, hsa-miR-31-5p, hsa-miR-320a-3p, hsa-miR-320b, hsa-miR-324-3p, hsa-miR-324-5p, hsa-miR-331-3p, hsa-miR-335-5p, hsa-miR-338-3p, hsa-miR-339-5p, hsa-miR-340-5p, hsa-miR-342-5p, hsa-miR-345-5p, hsa-miR-346, hsa-miR-34a-5p, hsa-miR-34b-3p, hsa-miR-34b-5p, hsa-miR-34c-5p,
hsa-miR-361-3p, hsa-miR-361-5p, hsa-miR-363-3p, hsa-miR-365a-3p, hsa-miR-372-3p, hsa-miR-374b-5p, hsa-miR-375-3p, hsa-miR-376a-3p, hsa-miR-378a-3p, hsa-miR-378a-5p, hsa-miR-421, hsa-miR-423-3p, hsa-miR-423-5p, hsa-miR-424-5p, hsa-miR-425-5p, hsa-miR-449a, hsa-miR-449b-5p, hsa-miR-455-3p, hsa-miR-484, hsa-miR-500a-5p, hsa-miR-501-3p, hsa-miR-501-5p, hsa-miR-503-5p, hsa-miR-505-3p, hsa-miR-505-5p,
hsa-miR-515-3p, hsa-miR-519a-3p, hsa-miR-519b-3p, hsa-miR-519c-3p, hsa-miR-519d-3p, hsa-miR-519e-3p, hsa-miR-520a-3p, hsa-miR-520b-3p, hsa-miR-520h, hsa-miR-551b-3p, hsa-miR-572, hsa-miR-615-3p, hsa-miR-639, hsa-miR-654-3p, hsa-miR-657, hsa-miR-675-5p, hsa-miR-7-5p, hsa-miR-744-5p, hsa-miR-760, hsa-miR-766-3p, hsa-miR-769-3p, hsa-miR-769-5p, hsa-miR-877-3p, hsa-miR-877-5p, hsa-miR-885-5p,
hsa-miR-9-5p, hsa-miR-92a-1-5p, hsa-miR-92a-3p, hsa-miR-92b-3p, hsa-miR-93-3p, hsa-miR-93-5p, hsa-miR-940, hsa-miR-941, hsa-miR-942-5p, hsa-miR-96-5p, hsa-miR-98-5p, hsa-miR-99a-5p, hsa-miR-99b-5p
